Compounds and their targets, Probes & Drugs
Organism: Homo sapiens

PD190974: SCN9A (biochemical pActivity 7.68)
PD191101: SCN9A (biochemical pActivity 7.68)
PD192363: SCN9A (biochemical pActivity 7.68; cellular pActivity 7.68)
PD188997: SCN9A (biochemical pActivity 7.6; cellular pActivity 7.6)
PD190462: SCN9A (biochemical pActivity 7.6; cellular pActivity 7.68); SCN2A (biochemical pActivity 7.54)
PD190596: SCN9A (biochemical pActivity 7.7)
PD190830: SCN9A (biochemical pActivity 7.7)
PD190973: SCN9A (biochemical pActivity 7.7)
PD191092: SCN9A (biochemical pActivity 7.7)
PD191100: SCN9A (biochemical pActivity 7.7)
PD191337: SCN9A (biochemical pActivity 7.7)
PD191445: SCN9A (biochemical pActivity 7.7)
PD190343: SCN9A (biochemical pActivity 7.7); KCNH2 (biochemical pActivity 5.82); SCN5A (biochemical pActivity 7.7)
PD190286: SCN9A (biochemical pActivity 7.7); KCNH2 (biochemical pActivity 6.02); SCN5A (biochemical pActivity 7.3)
PD190829: SCN9A (biochemical pActivity 7.72)
PD191236: SCN9A (biochemical pActivity 7.72)
PD191335: SCN9A (biochemical pActivity 7.72)
PD191444: SCN9A (biochemical pActivity 7.72)
PD190595: SCN9A (biochemical pActivity 7.74)
PD190701: SCN9A (biochemical pActivity 7.74)
PD190702: SCN9A (biochemical pActivity 7.74)
PD189287: SCN9A (biochemical pActivity 7.74; cellular pActivity 7.75)
PD190601: SCN9A (biochemical pActivity 7.77)
PD190838: SCN9A (biochemical pActivity 7.77)
PD191108: SCN9A (biochemical pActivity 7.77)
PD191109: SCN9A (biochemical pActivity 7.77)
PD191243: SCN9A (biochemical pActivity 7.77)
PD191344: SCN9A (biochemical pActivity 7.77)
PD191345: SCN9A (biochemical pActivity 7.77)
PD191652: SCN9A (biochemical pActivity 7.77; cellular pActivity 7.82)
PD189886: SCN9A (biochemical pActivity 7.78; cellular pActivity 7.51); CYP2C9 (biochemical pActivity 7.44)
PD189232: SCN9A (biochemical pActivity 7.7; cellular pActivity 7.7)
PD189754: SCN9A (biochemical pActivity 7.7; cellular pActivity 7.7)
PD192130: SCN9A (biochemical pActivity 7.7; cellular pActivity 7.7)
PD191336: SCN9A (biochemical pActivity 7.7; cellular pActivity 7.7); CYP3A4 (biochemical pActivity 4.96); CYP2C9 (biochemical pActivity 7.0)
PD192015: SCN9A (biochemical pActivity 7.7; cellular pActivity 7.71)
PD190791: SCN9A (biochemical pActivity 7.7; cellular pActivity 8.22)
PD190705: SCN9A (biochemical pActivity 7.8)
PD191454: SCN9A (biochemical pActivity 7.8)
PD190600: SCN9A (biochemical pActivity 7.81; cellular pActivity 7.85)
